GO term: L-glutamate uniporter activity
Species: Gallus gallus
Database: Gene Ontology annotations
Description: Catalysis of the active transport of a L-glutamate across a membrane by a mechanism involving conformational change, where energy for active transport is derived from membrane potential if the solute is charged.
Identifier: GO:0140788
Parent terms: is a L-glutamate transmembrane transporter activity; is a membrane potential driven uniporter activity
Aspect: molecular function
Evidence codes: IEA electronic annotation

Genes annotated directly (1):
- SLC17A8 (solute carrier family 17 member 8): enables, IEA
